T5 neuron
Drosophila melanogaster, Alliance of Genome Resources curated wild-type expression

T neuron with its cell body in the lobula plate cell body rind and a cell body fiber that projects through the lobula plate and via the second optic chiasma, with little or no arborization, to lobula layer 1 (Fischbach and Dittrich, 1989; Shinomiya et al., 2019). It forms a fine arborization in lobula layer 1, then its axon doubles back across the second optic chiasma to form bleb-type arborizations in a single layer of the lobula plate (Fischbach and Dittrich, 1989; Shinomiya et al., 2019). It is a cholinergic neuron (Mauss et al., 2014; Shinomiya et al., 2014). There are a large number of these cells, which are generated from neuroblasts that amplify by symmetric division (type III) before generating the T5 (and T4) neurons (Mora et al., 2018).

Identifier: FBbt:00003736
Synonyms: T neuron T5; T5
Parent terms: is a T neuron; is a secondary neuron; is a adult cholinergic neuron
Child terms with annotated genes: T5b neuron (1); T5c neuron (1)

Genes expressed here (8):
- ato (atonal): (adult stage, in situ reporter) PMID:24571981
- CG42458 (uncharacterized protein): (adult stage, in situ reporter) PMID:29909983
- ChAT (Choline acetyltransferase): (adult stage, in situ reporter) PMID:24501364
- Met (Methoprene-tolerant): (adult stage, in situ reporter) PMID:28522854
- sdk (sidekick): (adult stage, in situ reporter) PMID:29361567; (pupal stage P7, immunohistochemistry) PMID:29361567; 3 more
- Sox102F (Sox102F): (third instar larval stage, immunohistochemistry) PMID:30642835; (adult stage, immunohistochemistry) PMID:30642835
- SoxN (SoxNeuro): (adult stage, immunohistochemistry) PMID:30642835; (third instar larval stage, immunohistochemistry) PMID:30642835
- VGlut (Vesicular glutamate transporter): (adult stage, in situ reporter) PMID:21573163

Further genes annotated to more specific terms (1):
grn
